Organism: Homo sapiens
Source: Enrichr library GTEx Tissues V8 2023
Set type: genes expressed above or below average in a tissue or tissue sample
Resource: https://gtexportal.org/home/

Up-regulated or higher (100):
KLF5, WNT16, ANO9, OCM2, SPTSSB, GATA3, CLDN1, LY6G6C, CAPNS2, SLC10A6, CENPP, NBPF26, XG, OVCH2, KCNJ18, ZNF273, CASP14, CARD14, ADGRF2P, IL20RB, ASCL2, KRT80, HS3ST6, DSC3, LAMB4,
TNS4, PGLYRP3, IL20RA, EGLN3, GJB4, TUFT1, ALOX12B, ACVR1B, SYT8, KLF4, STARD5, OR10A6, KRT14, CCL27, KLC3, MATN4, LIPM, COL7A1, IL36R, EXPH5, PPP1R14C, WEE1, RDH12, POU2F3, MYCL,
VAV3, ADGRF4, BNIPL, OR5P3, WFDC5, CA12, LIPK, LGALS7B, GAL3ST4, GAN, DEGS1, TINCR, C3orf52, GJB3, LYPD6B, KRTDAP, IGFL3, ACVR2A, KCNK7, SDR9C7, ARSF, LAMTOR4, AADACL2, WNT3, NR1D1,
RORA, NECTIN4, KRT77, KLRF2, TP63, IRF6, SBSN, SACK1B, TREX2, PNPLA1, CDX4, DLX5, KRT1, TMEM45A, OR10A3, IRX3, NIPAL4, COL17A1, LYPD5, TGM5, PLA2G4F, XCR1, RNF39, RDH13, LGALSL

Gene list: Skin - Not Sun Exposed (Suprapubic) Female 70-79
